reflex
Sus scrofa, Gene Ontology annotations

An automatic response to a stimulus beginning with a nerve impulse from a receptor and ending with the action of an effector such as a gland or a muscle. Signaling never reaches a level of consciousness.

Identifier: GO:0060004
Parent terms: is a response to external stimulus
Child terms with annotated genes: vestibular reflex (2); righting reflex (1); milk ejection reflex (1); pilomotor reflex (1); sneeze reflex (2)
Aspect: biological process
Evidence codes: IEA electronic annotation

Genes annotated directly (1):
- SCN11A (sodium voltage-gated channel alpha subunit 11): involved in, IEA

Further genes annotated to more specific terms (7):
- ADRA1A (adrenoceptor alpha 1A)
- NMB (neuromedin B)
- NMBR (neuromedin B receptor)
- OXTR (oxytocin receptor)
- SHANK1 (SH3 and multiple ankyrin repeat domains 1)
- TMC1 (transmembrane channel like 1)
- TMC2 (transmembrane channel like 2)
